Set: PMC3439136 F2
Species: Homo sapiens
Database: Enrichr library PFOCR Pathways 2023
Study: PMC3439136
Set type: genes read from a pathway figure of a published paper
Resource: https://pfocr.wikipathways.org/

Genes (35):
CCS, CDC37, EGFR, GAPT, HDAC3, NUP50, PVR, RACK1, RANBP9, RFC4, RPL15, RPL17, RPL17-PS8, RPL21, RPL23A, RPL24, RPL27, RPL28, RPL3, RPL30, RPL32, RPL32P4, RPL37A, RPL6, RPL6L,
RPL9, RPS18, RPS20, RPS26, RPS27, SAFB, SEC13, SRA1, TBP, TCP1
